positive regulation of blood vessel endothelial cell proliferation involved in sprouting angiogenesis (GO:1903589)
Mus musculus, miEAA, GO Annotations mature

microRNAs (1):
mmu-miR-126a-3p
